Organism: Mus musculus
Source: Mouse Genome Informatics, Mammalian Phenotype annotations of single-gene genotypes

Genes whose perturbation gives this phenotype (7):
- Mir155 (microRNA 155): Mir155<tm1.1Rsky>/Mir155<tm1.1Rsky> PMID:17463289
- Il21 (interleukin 21): Il21<tm1Lex>/Il21<tm1Lex> PMID:18602282
- Cd28 (CD28 antigen): Cd28<tm1Jmg>/Cd28<tm1Jmg> PMID:16908623; Cd28<tm1Jmg>/Cd28<tm1Mak> PMID:16908623
- Pkn1 (protein kinase N1): Pkn1<tm1Kik>/Pkn1<tm1Kik> PMID:23223530
- Sh2d1a (SH2 domain containing 1A): Sh2d1a<tm1Cpt>/Sh2d1a<tm1Cpt> PMID:22613797; Sh2d1a<tm1Cpt>/Y PMID:22613797
- Cr2 (complement receptor 2): Cr2<tm2.1Jhws>/Cr2<tm2.1Jhws> PMID:23733878; Cr2<tm1.1Jhws>/Cr2<tm1.1Jhws> PMID:23733878
- Bcl6 (B cell leukemia/lymphoma 6): Bcl6<tm1.1Meln>/Bcl6<tm1.1Meln> PMID:23455674

Phenotype: abnormal germinal center B cell physiology
abnormal function of a rapidly cycling mature B cell which have downregulated IgD expression and exhibit high levels of binding by peanut agglutinin (PNA), and are involved in T-dependent immune responses; germinal center B cells are found typically in the germinal centers of lymph nodes
Identifier: MP:0008192
Synonyms: abnormal germinal centre B cell physiology
Parent terms: is a abnormal B cell physiology
